# pre-miRNA binding

Organism: Bos taurus
Source: Gene Ontology annotations
Aspect: molecular function
Evidence codes: IEA electronic annotation; ISS sequence or structural similarity

Binding to a precursor microRNA (pre-miRNA) transcript, a stem-loop-containing precursor of microRNA.

Genes annotated directly (4):
- TARBP2 (TARBP2 subunit of RISC loading complex): contributes to, IEA | enables, IEA
- XPO5 (exportin 5): enables, IEA
- TRUB1 (TruB pseudouridine synthase family member 1): enables, IEA
- DHX36 (DEAH-box helicase 36): enables, ISS

Identifier: GO:0070883
Synonyms: pre-microRNA binding; precursor microRNA binding
Parent terms: is a RNA binding
